Influenza A virus (A/New York/599/1996(H3N2)) hemagglutinin (gene: HA)
Homo sapiens, Enrichr library Virus-Host PPI P-HIPSTer 2020

Set type: human proteins that interact, or are predicted to interact, with a virus or viral protein
Resource: http://phipster.org/

Genes (72):
SIRPB1, BAG3, HLA-DMA, LILRB1, YWHAH, YWHAG, SCN2B, CD8A, SIRPA, IGSF8, YWHAZ, HAPLN1, VSTM2B, UBC, SIRPB2, YWHAB, YWHAQ, ATM, MXRA8, CD244, HAPLN2, PIK3R1, IGSF6, IGSF3, ARRB2,
TREM2, CD7, CD200R1L, TRGV3, MPZL3, HSPA4, YWHAE, VPREB3, GRB2, PKM, GPA33, JAM3, CTLA4, THY1, PILRA, B2M, PILRB, VCAM1, MPZ, TRBC2, CD274, KIR3DS1, UBD, JAML, CTNNB1,
LILRB2, ICOS, ARHGEF4, CD8B, VARS1, STAT1, NPM1, SRC, APOA1, EP300, APP, STAT3, Q6P2N6, CD4, ILDR1, FN1, TTN, NPTN, CD101, IGSF9, SFN, TPM4
